Set: response to temperature stimulus
Species: Homo sapiens
Database: Harmonizome dataset GO Biological Process Annotations 2015
Description: Any process that results in a change in state or activity of a cell or an organism (in terms of movement, secretion, enzyme production, gene expression, etc.) as a result of a temperature stimulus. (Gene Ontology, GO_0009266)
Link: http://amigo.geneontology.org/amigo/term/GO:0009266
Set type: biological process

Genes (157):
CDH8, TRPV2, CAMK2D, HMOX1, TRPM3, GMPR, MLST8, HTR2B, EIF2B1, P2RX3, KCNK4, CDKN1A, RBM3, SOD1, METRNL, NR2F6, TRPV3, EPHB1, LXN, MICA, ADM, RPTOR, ST8SIA1, CASP8, NFKBIA,
XYLT1, HTR2A, SOD2, RBBP7, CCAR2, IMMT, PRKAA1, CRNN, SIRT1, NGFR, SLC12A5, SCARA5, CAMK2A, PCSK1N, NOS3, PDCD6, RPS6KB1, CIRBP, DNAJA3, DNAJA4, ADRB2, HSP90AA1, PTGES3, IL1A, HIKESHI,
ERO1A, IGF1, HSF1, HSPA8, FOS, SST, TRH, PLAC8, HTR1B, FOXO1, DNAJA1, CCL2, IRAK1, SLC52A3, SLC27A1, RPA1, CETN1, FGF16, PPARG, CXCL10, SLU7, MMP24, MTOR, POLR2D, THRA,
ATM, MAPK1, RPA3, CAMK2G, HSBP1, ARRB2, ADORA1, VGF, IGFBP7, HSPA1L, DRGX, ADRB3, AKT1S1, MYOF, EP300, TRPA1, CREBBP, YBX3, HSPA6, ASIC3, PSIP1, TPR, PPARGC1A, ABRAXAS2, UCP3,
DNAJA2, GCLC, EIF2B3, DNAJB4, MAP2K7, HTRA2, DHX9, TP53INP1, FGF1, TRPM8, AGT, DNAJB1, RNF34, STAC, TFEC, GLRX2, TACR1, CD14, ATR, AKT1, HDAC2, EIF2B5, MICB, CLPB, CASQ1,
EIF2B2, RPA2, THBS1, CAMK2B, TRPV4, LYN, NTRK1, NOS1, CXCL12, HSP90AB1, ABCC2, IL6, HDAC6, TGFB1I1, ADRB1, YWHAE, CPB2, VCP, CALCA, OSM, MAPKAPK2, GSK3B, ATXN3, PKLR, ATXN3L,
MAPK3, ACOT11, LPL, MSTN, ARPP21, EIF2B4, FKBP4
